GO term: CCAAT-binding factor complex
Species: Candida dubliniensis CD36
Database: Gene Ontology annotations
Description: A heteromeric transcription factor complex that binds to the CCAAT-box upstream of promoters; functions as both an activator and a repressor, depending on its interacting cofactors. Typically trimeric consisting of NFYA, NFYB and NFYC subunits. In Saccharomyces, it activates the transcription of genes in response to growth in a nonfermentable carbon source and consists of four known subunits: HAP2, HAP3, HAP4 and HAP5.
Identifier: GO:0016602
Parent terms: is a RNA polymerase II transcription regulator complex
Aspect: cellular component
Evidence codes: IEA electronic annotation

Genes annotated directly (1):
- HAP3 (Hap3p): part of, IEA
